# axon guidance

Organism: Homo sapiens
Source: Harmonizome dataset KEGG Pathways
Set type: pathway
Association: protein-pathway associations from curated pathways
Measurement: association by literature curation

The chemotaxis process that directs the migration of an axon growth cone to a specific target site in response to a combination of attractive and repulsive cues. (Gene Ontology, GO_0007411)

Genes (126):
GNAI3, PPP3R2, PLXNA3, CXCL12, ABLIM3, UNC5A, ROCK2, PPP3CB, SEMA6C, SEMA4D, SEMA5A, SEMA6D, SEMA3B, ROBO2, SEMA3A, EPHA2, SEMA3D, RND1, SEMA4F, EPHB1, NFAT5, FYN, HRAS, GNAI2, NGEF,
SEMA4A, SLIT1, PLXNC1, GNAI1, EPHA8, UNC5C, EFNA4, CXCR4, ABLIM1, EFNB1, SEMA3C, RGS3, NFATC2, PAK6, PLXNB2, UNC5B, RASA1, MAPK3, PPP3R1, EPHA1, NFATC1, SEMA3G, LIMK1, RAC1, PAK1,
PLXNA2, SRGAP1, NTN4, ITGB1, ROBO3, MET, PAK2, SEMA7A, EFNA1, SEMA6B, SEMA6A, NTNG1, SEMA4C, PTK2, MAPK1, NFATC4, ROCK1, PLXNA1, SRGAP2, PLXNB3, ABL1, EPHB3, CDK5, SEMA5B, SLIT3,
EPHA5, EPHA7, CDC42, EFNA3, NTN1, PPP3CA, EPHB6, NFATC3, EFNB3, SEMA3F, SEMA3E, RHOA, NRAS, EPHA6, UNC5D, KRAS, SRGAP3, PAK4, EPHA3, SEMA4G, DPYSL5, EFNA2, EPHA4, PAK3, PPP3CC,
LRRC4C, L1CAM, EPHB4, DPYSL2, RAC2, ABLIM2, NCK1, PAK5, RHOD, NCK2, GSK3B, SLIT2, ROBO1, CFL1, NRP1, EFNA5, PLXNB1, ARHGEF12, FES, CFL2, EFNB2, LIMK2, SEMA4B, DCC, RAC3,
EPHB2

Link: http://www.genome.jp/kegg/pathway/hsa/hsa04360.html
